Transcription factor: ZNF331 (zinc finger protein 331)
Species: Homo sapiens
Database: ChEA3 tissue library, skin
Content: genes co-expressed with the factor in samples of this tissue

Co-expressed genes (300):
NR4A2, NR4A3, NR4A1, ADAMTS4, GPR42, RP13-228J13.6, SOCS3, ZNF675, CGNL1, PLA2G2A, CA6, ATP5PBP7, AC006116.13, SLC12A2, FFAR3, ADAMTS9, ZNF43, RGPD6, RIMS1, INSR, CTD-2554C21.2, PPP1R1A, RP11-861L17.2, NOSTRIN, JMJD1C,
ZNF788P, CENPC, ZNF714, PREX2, TMEM116, ACACB, PALMD, KRT26, BTNL9, PDE6A, ZNF141, CNKSR3, BTG1P1, MTARC1, ZNF254, ZNF519, LRP6, PLIN5, ZNF91, ARHGAP28, ITPR2, FAM107A, SERPINB9, ZNF430, RYR3,
ADCY2, PYGM, KLB, PNISR, RP11-484L7.2, FOXL2NB, COL28A1, ZNF506, SEC14L4, RP5-1000K24.2, KANSL1, FUT9, IRAK1BP1, CASQ2, DAPK2, PPARGC1A, SHE, MYOM3, C4BPB, CD200, MPV17L, NTRK2, RP11-19J5.1, N4BP2L2, FGD5,
PKD1L2, CYP4F8, ATCAY, NAMPT, SLC47A1, SBSPON, BAZ2B, CTCFL, REL, AP4S1, GPR183, ZNF726, NOTCH4, NIBAN3, DRAXIN, C7, PPP1R12B, FMO5, CHDH, ZNF8, CFTR, TPTEP1, ZNF626, HDC, OLA1P3,
PTCHD1, KCNB1, PLN, RP11-437B10.1, F2RL3, ATF7IP2, CACNB4, GALR1, ZNF681, NR5A2, SLC19A3, ADIPOQ, MAPT, PCDH11X, PLA2R1, TMEM37, TMEM213, EML6, KCNA5, FRRS1L, KATNAL2, RERG, ZFP36, CTD-2311M21.2, RASD1,
SLC60A1, SLC14A2, ZNF117, FCAR, SSTR2, ATP6V0A4, C5AR1, ELF2, RHEX, CHD1, SLC1A6, CCL28, GK5, SLC52A1, TRARG1, FOSB, ZNF529, RP11-455G16.1, ZBTB8B, VIL1, CYB5A, RORB, AKAP5, ZNF442, RALGPS1,
HELB, ZNF431, PTBP2, CASQ1, RP11-153I24.5, AKAP9, PLPP2, SLED1, CLK1, ZNF154, CHST6, KCNAB3, RPAIN, AP000347.2, SRL, ZNF738, SLC11A1, IYD, CORIN, RP11-474L11.5, RNPC3, ABHD12B, NDEL1, RP11-169L17.3, MYH11,
ADGRG2, SYNE2, CCDC30, ZNF107, UTS2B, GGTA1P, RGS2, NKTR, ZBTB44, L3MBTL1, WNK2, ZNF493, TEX9, CHRDL1, ZNF253, LYRM7, CCDC186, RP11-115A15.4, ZNF850, ABCC9, NCMAP, SLC2A5, RP11-255H23.2, TOGARAM2, ZNF713,
PLIN1, ADGRL3, MCF2L2, RPL13AP5, RNF19A, CTB-50L17.14, ZCCHC8, ECHDC2, GPD1, ANK3, DNASE1L3, ASH1L, ZNF660, ATRX, SORBS1, PPM1L, ACBD7, CFAP92, ADRA1A, AK9, ZNF765, ZNG1A, ZNF587, AVPR1A, AC156455.2,
WSB1, PLEKHH2, ZNF844, ZC3H6, RNF125, AC007899.3, CPAMD8, ZNF814, ALDH1L1, NANOG, PDE1B, CCDC148, IGSF1, TVP23C, SECISBP2, CD300LG, SMYD4, MRE11, ATP1A2, KIR3DX1, EGR2, SPTB, MDM4, ESCO1, PCCA,
ST8SIA5, IPO5P1, MACF1, SLC16A7, ZNF793, ZNF737, ZNF662, LRG1, RP11-307A17.2, GCC2, PCDHB13, MGP, LHFPL5, RP11-153M7.3, SEC14L5, PPARGC1B, NAMPTP1, UPB1, CATSPERB, ELF5, FBXO24, AC008072.1, BKGD, LINC02210, A1BG,
PDZK1, ARID4B, PIWIL2, KRT71, ZNF100, ANKRD36C, RDH16, GOLGA4, ZNF121, PTGR2, RSRC2, BRWD1, ACSM2A, YAF2, FAM227A, FGF13, DZIP3, PLEKHH1, SMAD2, RBM6, RORA, CDKL5, KMT2C, AGO3, GOLGA2P5
